Organism: Homo sapiens
Source: Harmonizome dataset Klijn et al., Nat. Biotechnol., 2015 Cell Line Gene CNV Profiles
Set type: cell line
Association: gene-cell line associations by copy number variation of gene across cell lines
Measurement: copy number variation by microarray

High copy number (1538):
OR8U3, MIR1-1, OR8J1, RBBP8NL, CRMA, RPS21, MIR554, TDRD10, MIR151A, CCN3, OR8U9, OR8U8, OR8U1, TASP1, OR5T1, OR5T3, OR5T2, OR8H1, RORC, CGN, OR8K1, OR8K3, CHRNB2, UBE2Q1, TUFT1,
IL6R, SHE, ADRM1, MIR133A2, OSBPL2, CABLES2, MIR1-1HG, LOC100131174, SNX27, ADAR, MIR4758, GATA5, LAMA5, OR5M8, OR5M9, OR5M3, OTOR, LINGO4, C2CD4D, H2BC18, H3C13, H3C14, H4C14, FCGR1A, H2AC18,
H2BC21, H2AC21, H2AC20, SV2A, BOLA1, H2BC20P, H3C15, H4C15, H2AC19, MTMR11, SF3B4, SLC39A1, RAB13, JTB, CRTC2, OTUD7B, RPS27, DENND4B, CREB3L4, SPRR4, LCE6A, IVL, SPRR1A, SMCP, LOC728989,
CACNG3, LOC100132111, TFAP2C, ATP8B2, AQP10, UBAP2L, HAX1, LTAP1, TPM3, MIR190B, CFAP141, LCE5A, CRCT1, CCDST, FLG2, RPTN, CRNN, LOC100131107, S100A11, TCHHL1, TCHH, LCE1F, KPRP, LCE1B, LCE1A,
LCE1D, LCE1E, LCE1C, KPLCE, THEM5, PLEKHO1, VPS45, ANP32E, LCE2A, CA14, APH1A, LCE4A, C1orf54, LCE2C, LCE2B, LCE2D, LCE3D, LCE3E, LCE3A, LCE3B, LCE3C, SPRR2G, SPRR2C, PRR9, S100A10,
LORICRIN, LELP1, CIART, THEM4, MRPS21, RIIAD1, CELF3, CLK2, ENTREP3, GBA1, FDPS, SCAMP3, PKLR, RUSC1-AS1, HCN3, MTX1, GBA1LP, LOC100510710, THBS3, MIR92B, MUC1, TDRKH, MRPL9, TRIM46, ADISSP,
CKS1B, PYGO2, LENEP, SHC1, MIR4258, FLAD1, PBXIP1, ZBTB7B, DCST2, PMVK, LARP1B, KRTCAP2, HRNR, DCST1, KCNN3, DPM3, TRIM48, TRIM51HP, SLC50A1, EFNA1, JADE1, PGRMC2, LOC100507487, LOC100505666, ADAM15,
GATAD2B, S100A7, ABHD18, PSMB4, TIPE2, PSMD4, RFX5, SCNM1, SELENBP1, TNFAIP8L2-SCNM1, SEMA6C, FLJ44790, LYSMD1, LOC100507670, VPS72, ZNF687, PIP5K1A, PI4KB, TMOD4, SPRR3, EFNA4, EFNA3, NUP210L, RPRD2, PRPF3,
MIR5698, OR5M11, S100A4, S100A3, S100A2, S100A5, S100A13, S100A14, S100A16, S100A6, S100A1, C4orf33, CHTOP, SPRR1B, PGLYRP4, MLLT11, GABPB2, CDC42SE1, S100A7A, S100A8, S100A7P3, C1orf56, S100A12, ANKRD53, TEX261,
PAIP2B, CYP26B1, HS3ST4, TARS2, ILF2, SNAPIN, OR7E91P, MPHOSPH10, NAGK, LOC100507201, POGZ, MCEE, SCLT1, BCAR4, CHMP3, RNF103, KDM3A, RSL1D1, GSPT1, PGLYRP3, CLEC16A, VPS35L, TNFRSF17, ANAPC1P1, REG1A,
REG1CP, REG3A, SNRPB2, ABCC6P1, MIR3179-3, MIR3180-3, NOMO2, REG3G, XYLT1, FLJ32790, REG1B, RNF103-CHMP3, MIR4264, S100A9, PRUNE1, BNIPL, CERS2, ANXA9, MINDY1, HS3ST2, CDR2, POLR3E, PLGLB1, RGPD1, SNAR-H,
UQCRC2, USP31, SPRR2D, UMOD, PDILT, GP2, PRKCB, MIR548AG1, EEF2K, SETDB1, SPRR2F, ENSA, ECM1, FALEC, PLEK, ACSM5, NPR1, VWA3A, NPIPB4, AQP8, SMG1P1, NPIPB5, ZKSCAN2, MOSMO, PDZD9,
SNORA70E, RAB30-DT, GDE1, OTOAP1, SCNN1B, RAB30, LITAF, CCP110, SCNN1G, RRN3P3, CORO1A, SNN, DNAH3, DCUN1D3, LOC400499, COG7, GGA2, DCTN5, UBFD1, PLK1, PALB2, EARS2, NDUFAB1, ERN2, SMG1P5,
SLX1A-SULT1A3, SLX1A, LOC613037, LOC613038, SULT1A3, BOLA2B, TMC5, ACSM3, LOC285074, LYRM1, LOC81691, ERI2, TXNDC11, ITPRIPL2, ARNT, CTSK, GRIN2A, ZC3H7A, LOC100505564, DEXI, CNRIP1, NDE1, MCL1, KRTCAP3, NRBP1,
IFT172, FNDC4, MYH11, CHP2, TNP2, SOCS1, MIR484, SSRP1, CNOT12, PRM3, PRM2, FLJ21408, NSMCE1, NOMO3, LOC399491, PKD1P1, MIR3179-2, MIR3180-2, SMG1, ARL6IP1, RPS15A, LINC00173, ACSM2A, PRM1, LCMT1,
LCMT1-AS2, CLHC1, RPS27A, RRN3P1, ANKS4B, EVA1A, ADAMTSL4, MIR4257, MAPK3, TMC7, SLC27A3, USP7, MAP1LC3B2, LOC343052, ETAA1, USP35, GCKR, ZNF48, LOC100506928, MIR4518, SEPHS2, DCTPP1, ZNF771, THUMPD1, DDIAS,
SNX29P1, LOC100190986, NPIPB3, MIR3680-1, SMG1P3, MIR3680-2, SLC7A5P2, IGSF6, METTL9, COQ7, MTIF2, CD2BP2, MIR548W, TBC1D10B, P2RX3, LDAF1, EHD3, KCTD21, SEPTIN1, MYL11, ZP2, MIR4430, MIR4472-2, SLC5A11, PLGLB2,
LOC730268, RGPD2, APLNR, ABCA15P, GPR139, CRYM, ARHGAP17, ARMC5, ZNF843, COX6A2, SPRR2B, SPRR2E, SPRR2A, ITGAD, TGFB1I1, RMI2, LOC283887, MIR548H2, SLC5A2, INTS3, C16orf82, KDM8, OTOA, GAB2, PRCP,
CEP20, LOC390705, LOC100507221, TP53TG3D, ACSM1, SYT17, LOC145837, ITGAX, ACSM2B, LOC388210, MIR1204, RUSF1, LRRC55, TMEM114, TNRC6A, MIR4431, SLC43A3, KCTD21-AS1, FCHSD2, BRD2, MYC, MSGN1, CLEC19A, PPM1B, HLA-DMA,
PRG3, RING1, RTN4, CDC42EP3, SLC39A7, MIR219A1, RXRB, HSD17B8, LOC100507006, LOC554206, RASGRP3, COL11A2, PRG2, LOC728730, LOC650157, PAQR5, EGFLAM-AS4, PSMB9, FLJ31356, ANP32A-IT1, MIR4312, EWSAT1, ANP32A, CIMIP6, C19orf81,
AHSP, LOC145694, KIF23, RPLP1, SHANK1, OR5AK4P, FAM181B, PDCD7, CTSS, CLPX, NOX5, HUNK, LINC00309, LPIN1, MIR548S, SPESP1, MIR4262, TFAP2D, TFAP2B, CILP, LOC100289290, SULT2A1, ITGAM, OR4A15, PSMB8,
PSMB8-AS1, TAP1, EEF2KMT, LOC100129434, GOLPH3L, H1-5, H4C12, H4C13, H3C11, H2BC15, H2AC16, H2AC15, CD79A, FOSL2, DMRTC2, RPS19, TSLIG3A, H4C11, CCDC85A, SLC4A1AP, SUPT7L, OR5AK2, DBIL5P2, EPCIP, EPCIP-AS1,
CLEC11A, PAXBP1, HLA-DMB, GLCE, OR4C46, OR4C15, LOC388942, CABP5, HORMAD1, OR4A16, ELSPBP1, BSPH1, SNAR-C3, SNAR-A3, SNAR-A2, SNAR-A12, SNAR-C5, SNAR-C4, SNAR-C1, SNAR-C2, SNAR-A1, SNAR-A13, RPP25, LINC00593, TLE3,
LOC400511, RBBP6, SCAMP5, OR4C16, MIR629, SCAND3, HLA-DOA, CFAP298, LYPD4, EPAS1, PPCDC, SYNJ1, HLA-DPB2, OR5AR1, OR5M1, OR5M10, OR5AP2, PAXBP1-AS1, IFNAR1, HLA-DPB1, YBX3P1, CYP2G1P, IFNGR2, PAPOLG, PRKAB2,
MIR422A, ITGA11, H3C10, H2BC13, H2BC14, H2AC13, H2AC14, MIR217, MIR216B, MIR216A, TRIM31, H3C12, GART, OR9G4, GPN1, SPATA31H1, CCDC121, ZNF512, TUBGCP5, LOC100132215, OTX1, FEM1B, LINC02898, OR4A5, CRX,
GPX5, NARS2, TSPAN3, H2BC17, CLUHP3, SMAD3, HLA-J, POLR1HASP, SMAD6, H2AC17, RCAN2, PTK2, GDPD4, OR2B2, HCG9, TCP10L, IQCH, SNORD16, SNAPC5, RPL4, SNORD18A, SNORD18C, SNORD18B, ZWILCH, MIR4512,
MUCL3, CYP2B7P, OLIG2, ALG8, OLIG1, LCTL, ARIH1, HLA-DPA1, ZNF267, OR9G1, OR9G9, TRIM26, RNF39, LINC01548, LINC01012, TAP2, TCF19, CIMAP1C, DNM1P35, ADGRF1, PPP1R11, KRABD5, NKAPL, POLR1H, MIR4313,
CYP39A1, DNAJC28, HCN4, TMEM50B, LOC644838, GPX6, CLN6, CALML4, GDPD3, LOC100131289, NDUFC2, VN1R10P, THRSP, FAM157B, HSPA12B, EHBP1, ZSCAN26, IFNAR2, ETFB, IL10RB-DT, IFITM4P, LOC441728, ADGRF4, UACA, IL10RB,
LOC100505985, DEFB112, DEFB110, NDUFC2-KCTD14, RCN2, LOC100294145, IQCH-AS1, REEP1, UBE2Q2, AAGAB, GTF2H4, VARS2, FASTKD3, LOC401177, OR5D13, OR2B6, SRSF3, MTRR, LOC100130579, POU5F1, PSORS1C3, TOB2P1, OR5D14, ZSCAN9, ZKSCAN4,
RUNX2, OR5D18, OR5L1, OR5L2, OR5D16, OPN5, OR5J2, OR8K5, OR8J3, OR8H3, PPP2R1A, SFTA2, ADPGK, FBXO22-AS1, FBXO22, C15orf61, HCG27, DDR1, MIR4640, HCG22, BBS4, PLA2G7, HIGD2B, MIR630, GOLGA6B, LOC646670,
TRIM15, ADAMTS12, MOG, REL, PGBD1, MUC21, OXCT1, RIMOC1, KCTD14, ZNF766, REL-DT, ADPGK-AS1, MAP2K5, PIAS1, ZNF415, PTCHD4, CYP2A7, ZNF204P, HLA-F, PAK1, CEACAM1, CEACAM8, CELF6, NEO1, HLA-F-AS1,
TMEM202, HEXA-AS1, HEXA, PUS10, PSTPIP1, MIR4771-1, DEFB133, DEFB114, DEFB113, ZNF845, ERICH4, SLC25A27, TDRD6, MIR3925, MIR643, INTS4, NRG4, LOC340113, HCG4, FBXO4, LOC554223, ZKSCAN8, ZKSCAN8P1, LOC100652743, RNU6-1,
SKOR1, TRIM51, LOC100507561, OR5I1, OR5W2, MIR4435-1, OR5AS1, OR5F1, OR8I2, OR7E5P, OR10AG1, OR8H2, TNFRSF21, MICA, ZNF391, CYTOR, PEX13, AAMDC, TMEM266, ZNF160, ZNF225, ZFP57, LOC100379224, ZNF284, ZNF223,
ZNF224, PI16, ATF7IP2, CD2AP, ZSCAN12, ZNF480, GOLPH3, ZNF610, SLC29A1, TRIM10, HCP5, SANBR, ZNF880, SIGLEC6, LOC283683, LOC729900, WHAMMP3, SUPT3H, C7, LILRA4, ZSCAN23, SELENOP, CCDC152, C6orf15, CEACAM7,
ACER3, TARS1, ADGRF2P, LOC339803, CEACAM5, AQP11, CLNS1A, LARP6, MUC22, SAMD12, VIT, ZSCAN16, ZSCAN16-AS1, ZSCAN12P1, LAIR1, RSF1, ZNF165, CDC5L, MIR3713, MIR4642, TRIM40, CEACAM4, HLA-G, LILRB3, LOC442132,
SCAPER, LOC339352, ZNF222, CEACAM21, LINC01530, ZSCAN31, ZKSCAN3, THAP10, HLA-DOB, ZNF234, ZNF226, RGMA, CEACAM3, MIR586, ISL2, ETFA, TYRO3P, LOC646719, LINC01512, SULT2B1, C6orf141, MIR4647, SLC35B2, AARS2, FLJ45825,
MIR4462, HLA-C, HSP90AB1, NFKBIE, TMEM151B, ZNF184, DRC5, SIGLEC5, LINC00930, ZNF227, OR4C6, LILRA5, HCG26, LILRB2, ANKRD66, LILRA3, HLA-DRA, FPR2, PLAUR, CD177, ZNF649, ZNF577, FPR3, ETHE1, PSG5,
ZNF667-AS1, C15orf32, PSG4, HLA-DQA2, BRMS1, TSBP1, ZNF667, ZNF575, HLA-DQB2, PSG2, ZNF583, EMSY, MIR3135B, PSG11, ZNF470, LILRB5, ZNF471, ZNF582-DT, TMEM17, SPATS1, MIR4752, PRG1, CEACAM6, MIR99B, MIRLET7E,
CADM4, MIR125A, SPACA6, KNOP1, ZNF233, B3GNT1, SLC29A2, HLA-E, MMUT, HAS1, ZNF230, ZNF428, SRRM5, ZNF576, FLG, XRCC1, IRGQ, PINLYP, ZNF772, ZNF419, SPEF2, ZNF773, PCAT19, GLYATL3, FPR1,
VN1R1, CENPQ, ZNF155, IGSF23, UNQ9370, ZFP28, HLA-A, MICB, HYDIN, HNRNPL, CD8B, SIGLEC14, ZNF221, RINL, CCDC87, NPAS4, CTSF, LOC100505504, NIPA1, PSG9, ZNF112, NADK2, TENM4, LOC284344, ACTN3,
ZNF235, ITGAL, NFKBIB, SIRT2, CCER2, SARS2, DPP3, MRPL11, BBS1, PELI3, ZDHHC24, LOC340107, RANBP3L, CCS, OR4S2, CYFIP1, CEACAM22P, CFAP90, CEACAM20, CLIC5, RBM4, RBM14, RBM14-RBM4, MRPS30, LINC02912,
LOC100506674, SPTBN2, RBM4B, ZNF805, RBFOX1, PRDM9, PMCHL1, HLA-DQA1, LOC100509457, LOC100506217, GUSBP1, TOP6BL, MRPS12, ZNF180, ZNF460, HLA-H, HLA-DQB1, PLEKHG2, ZNF264, AURKC, NPR3, DLL3, OR4P4, OR4C11, RPS16,
SUPT5H, TIMM50, LOC100652911, LINC00904, ZNF792, LOC643797, ASXL2, ZNF229, RHOD, SYT12, AMY1A, CDKN1A, PHOX2A, INPPL1, PC, SELENOV, RCE1, LRFN4, WDR70, GPATCH1, ANAPC15, NUMA1, ZNF285, POLD4, LAMTOR1,
MIR3165, LRTOMT, ZNF30, AMY2A, LINC01289, FOLR3, LRRC32, LILRA6, SYCN, NCCRP1, LOC100130987, PAK4, FOLR1, RAD9A, PPP1CA, FBXO17, FBL, DYRK1B, FOLR2, C11orf86, LOC100507464, MIR124-2HG, MIR3163, ZFP36, DGAT2,
MIR4530, SDR16C6P, PURPL, IL18BP, ZNF383, MIR124-2, ANKRD13D, SSH3, GRK2, LOC400685, ZNF420, LOC283214, CEP89, CLPB, CLCF1, CLVS1, ACP7, EID2B, ZNF585B, SERPINH1, CLC, KDM2A, TBC1D10C, CDH9, LGALS14,
CDH10, EID2, LGALS13, PENK, LGALS16, LOC100129935, RNF121, CXCL17, LOC401463, BHLHE22, PCMTD1, LOC284395, LEUTX, CARD6, CARNS1, FBXO27, FAAP24, PCF11, ZNF585A, LOC100133315, LGALS17A, LINC02899, MOGAT2, PDCD5, RAB2A,
KRCC1, OPRK1, PDE7A, ZNF599, RPS6KB2, MTFR1, MAP6, RHPN2, TRIM55, ARAP1, PTPRCAP, LINC01301, DHCR7, LOC100130746, ACTG1P4, LINC00662, NADSYN1, DNAJC5B, SLCO2B1, ATG16L2, MAP2K1, CRH, ARMC1, LRP5, CCHCR1,
MIR708, PDCD2L, UVRAG-DT, ARAP1-AS2, EFEMP1, POP4, SNAI2, KRTAP5-7, LINC00967, CORO1B, FAM110B, LINC00968, ZNF302, LOC100293044, ZNF181, MROH2B, ZNF568, MIR5579, ARHGEF17, UBA2, HCG4B, PPDPFL, STARD10, LOC339902, LOC100129216,
DEFB108B, TOX, PDE2A, ALKAL1, GPR152, CABP4, TMEM134, MIR139, NRXN1, LOC100505739, FAM86C1P, ZNF705EP, P2RY6, P2RY2, SCGB2B3P, GDPD5, UVRAG, LOC100507516, ATP6V1H, ASPH, ARRB1, WTIP, RELT, OR5B12, MIR4692,
LINC01299, CDH18, MIR326, COX5A, LOC100505501, CDK2AP2, AIP, PITPNM1, NEU3, LOC100287837, XRRA1, CTNNA2, MARF1, VSTM2B, SCGB1B2P, RB1CC1, RPS9, GSTP1, SPCS2, OR2AT4, LOC100287651, FAM168A, NPBWR1, EMP2, KRTAP5-11,
SCGB2B2, C11orf24, MRPL15, PLEKHB1, WDPCP, AMY2B, ACY3, TBX10, RP1, LYPLA1, RGS20, SPIDR, KRTAP5-8, KRTAP5-9, VCPIP1, MYBL1, KRTAP5-10, PLCXD3, C8orf44, RNF169, LOC100287846, PPME1, NDUFV1, RRS1, RRS1-DT,
CABP2, EGFLAM, ALDH3B2, TCIRG1, GUCY2EP, KLHL35, RPS3, SNORD15A, PRDM14, LINC00293, CHKA, SNORD15B, TCEA1, C2CD3, DOC2GP, P4HA3, VXN, LOC286189, NUDT8, MYO7A, CCDC90B, B3GNT6, LINC01115, KMT5B, CLDN11,
MIR4696, SDCBPP2, MIR4470, MIR4691, NDUFS8, ALDH3B1, ADHFE1, UCP3, RNU105C, ZFHX4, CPT1A, RAB6A, LOC100128164, SEC62, TSKU, CHRDL2, PAAF1, MTERF3, MRPL48, COA4, UCP2, POLD3, UNC93B1, LYN, WNT11,
ZFHX4-AS1, FBXL7, EYA1, LOC100288310, WDR49, THAP12, LOC100506127, ZNF582, UQCRB, ANKRD42, KCNB2, DNAJB13, KCNE3, SAMD7, ZBBX, EXOC3-AS1, LOC100506282, GPR160, GDF6, TSPYL5, MIR548AL, CEP72, SON, TERF1, SKIL,
HSPA4L, PLK4, MFSD8, PGM2L1, SERPINI2, SLC25A31, LRRIQ4, LOC100287896, LIPT2, LRRC31, ANKRD50, PKHD1, PDCD10, CYP1B1-AS1, PPP6R3, SLC8A1-AS1, LINC00570, INTU, PRKCI, FAT4, EXOC3, PHLDB3, TPPP, SLC7A14, LRRC34,
MYNN, ADAD1, FYB1, IRX1, IL2, SBSPON, BLTP1, PEX2, MIR4456, SLC9A3-OT1, TERC, ACTRT3, MIR2054, GSG1L, PHC3, RNU6-46P, CAPN5, MYO10, OMP, LOC100288152, MSC, GAL, TESMIN, SLC9A3, LOC392232,
GNL1, TRAM1, SERPINI1, GOLGA8IP, CPQ, KHDRBS3, ECH1, AFG2A, ICE1, JPH1, FAM86C2P, DYSF, MRPS28, ADCY3, TPD52, SLC8A1, IL21, LINC01194, LINC01091, MIR2052, FLJ39080, MIR3164, ZNF347, XKR9, LINC01019,
BBS12, LOC286190, FGF2, LACTB2, SNTG2, CETN4P, CCDC127, SPRY1, CIITA, NUDT6, EDN3, MRGPRD, PDCD6, TP53TG3, PI15, LOC100506470, MIR646, PLEKHG4B, MIR5681A, MIR5681B, MIR646HG, SDHA, MIR5708, MRGPRF, LRRC14B,
GHR, LY96, EML6, DNAH5, FLJ46284, TPCN2, MIR4325, ELOC, TMEM70, SDC2, STAU2-AS1, LINC01121, ZNF831, MIR4533, MTCH1, LOC100506858, ZC2HC1A, PAG1, IL7, HCG25, LOC100500773, RAE1, SPO11, MTRNR2L3, NBPF9,
PKIA, GDAP1, NIPBL, MIR551B, CTNND2, FABP5, HEY1, PHACTR3, MIR548AG2, LOC100130301, CNGB3, TUBB1, GPI, LOC100291105, IRX2, IRX2-DT, NELFCD, ATP5F1E, DCAF4L2, CIBAR1-DT, BMP7, RBM38, ZNF613, CTSZ, IRX4,
UBE2QL1, SLMO2-ATP5E, LINC02145, CPNE3, PRELID3B, SNTG1, MED10, SDHAP3, LOC100506384, CDH26, LOC100132891, CRISPLD1, STMN2, LOC728613, LOC729296, PPP1R3D, WWP1, FAM217B, ALG1, PVT1, CDH12, KCNS2, UBAP1L, FCGBP, RMDN1,
LTO1, SYCP2, HK2, CASS4, CCND1, LINC02584, HERC2P2, CFAP418-AS1, RTF2, GCNT7, NIPAL2, LOC100507661

Low copy number (93):
SERPINE2, IRS1, NYAP2, MIR5702, AGFG1, MIR5703, LOC646736, RHBDD1, COL4A4, SLC19A4P, DNER, TM4SF20, SLC19A3, DAW1, SPHKAP, CCL20, MFF, COL4A3, LOC654841, PID1, SYNJ2-IT1, SYNJ2, ZDHHC14, PLAGL1, SCG2,
FAM124B, MRPL44, WDFY1, CUL3, AP1S3, DKFZp451B082, DOCK10, STX11, AIG1, LOC100507662, LOC100507406, MAS1, AIRN, LOC100130476, FUCA2, PEX3, TNFAIP3, ADAT2, LOC153910, HEBP2, PHACTR2, RAET1E, ALDH8A1, RAET1E-AS1, PPP1R14C,
MIR3692, TMEM242, MIR3145, OLIG3, MTHFD1L, CCDC170, RAET1L, ESR1, NHSL1, ULBP3, RAET1K, LOC285740, TBPL1, MIR548A2, UTRN, TULP4, RAET1G, MIR4439, LOC643623, SLC22A2, PRDM1, CNKSR3, ARFGEF3, PERP, ULBP2,
ULBP1, DIRC3, SLC22A3, CITED2, HIVEP2, PBOV1, SF3B5, HYMAI, ZC2HC1B, ADGRG6, SGK1, SNX9, CCDC28A, LOC100507462, ECT2L, HBS1L, LINC01010, PLEKHG1

Set: NCI-H1395
